Organism: Homo sapiens
Source: DoRothEA, low-confidence levels D and E
Confidence scale: A (highest, curated) to E (lowest, predicted from motifs or co-expression)

Confidence E, positive mode of regulation (88):
- HELQ (helicase, POLQ like)
- NBR1 (NBR1 autophagy cargo receptor)
- KLHL9 (kelch like family member 9)
- ANAPC16 (anaphase promoting complex subunit 16)
- BBS10 (Bardet-Biedl syndrome 10)
- PHF3 (PHD finger protein 3)
- FAM218A (family with sequence similarity 218 member A)
- ACVR2B (activin A receptor type 2B)
- KBTBD3 (kelch repeat and BTB domain containing 3)
- ZNF441 (zinc finger protein 441)
- ZNF253 (zinc finger protein 253)
- RBM43 (RNA binding motif protein 43)
- ZNF808 (zinc finger protein 808)
- PTGR3 (prostaglandin reductase 3)
- ZBED8L (ZBED8 like)
- LIAS (lipoic acid synthetase)
- ZNF14 (zinc finger protein 14)
- FXR1 (FMR1 autosomal homolog 1)
- BBX (BBX high mobility group box domain containing)
- C6orf62 (chromosome 6 open reading frame 62)
- ZNF717 (zinc finger protein 717)
- BCL7A (BAF chromatin remodeling complex subunit BCL7A)
- BICRAL (BICRA like chromatin remodeling complex associated protein)
- ZNF616 (zinc finger protein 616)
- FAXDC2 (fatty acid hydroxylase domain containing 2)
- WDSUB1 (WD repeat, sterile alpha motif and U-box domain containing 1)
- ZNF585B (zinc finger protein 585B)
- ALDH6A1 (aldehyde dehydrogenase 6 family member A1)
- ZNF585A (zinc finger protein 585A)
- SESN1 (sestrin 1)
- BTBD8 (BTB domain containing 8)
- SLC25A44 (solute carrier family 25 member 44)
- TRMT1L (tRNA methyltransferase 1L)
- GPRASP2 (G protein-coupled receptor associated sorting protein 2)
- TNFRSF12A (TNF receptor superfamily member 12A)
- FOSL1 (FOS like 1, AP-1 transcription factor subunit)
- PDK2 (pyruvate dehydrogenase kinase 2)
- DBT (dihydrolipoamide branched chain transacylase E2)
- WDR48 (WD repeat domain 48)
- CDKN1B (cyclin dependent kinase inhibitor 1B)
- ZNF610 (zinc finger protein 610)
- ICE2 (interactor of little elongation complex ELL subunit 2)
- ZNF426 (zinc finger protein 426)
- ZNF788P (zinc finger family member 788, pseudogene)
- ZNF132 (zinc finger protein 132)
- CSNK1G2 (casein kinase 1 gamma 2)
- XPO1 (exportin 1)
- ZNF572 (zinc finger protein 572)
- TCEANC (transcription elongation factor A N-terminal and central domain containing)
- VIPAS39 (VPS33B interacting protein, apical-basolateral polarity regulator, spe-39 homolog)
- ZNF627 (zinc finger protein 627)
- THAP9 (THAP domain containing 9)
- ZNF442 (zinc finger protein 442)
- TFCP2 (transcription factor CP2)
- ZNF766 (zinc finger protein 766)
- ZNF623 (zinc finger protein 623)
- ZNF737 (zinc finger protein 737)
- RNASEL (ribonuclease L)
- DHFR2 (dihydrofolate reductase 2)
- PEX12 (peroxisomal biogenesis factor 12)
- GIN1 (gypsy retrotransposon integrase 1)
- ZNF776 (zinc finger protein 776)
- RPRD2 (regulation of nuclear pre-mRNA domain containing 2)
- CCDC112 (coiled-coil domain containing 112)
- MAPKAPK2 (MAPK activated protein kinase 2)
- SETDB2 (SET domain bifurcated histone lysine methyltransferase 2)
- ATF7IP (activating transcription factor 7 interacting protein)
- ZNF701 (zinc finger protein 701)
- ZNF619 (zinc finger protein 619)
- ZNF433 (zinc finger protein 433)
- ZNF671 (zinc finger protein 671)
- SRA1 (steroid receptor RNA activator 1)
- HMGB2 (high mobility group box 2)
- AKAP3 (A-kinase anchoring protein 3)
- OTUD1 (OTU deubiquitinase 1)
- ZNF44 (zinc finger protein 44)
- CDKL2 (cyclin dependent kinase like 2)
- CCDC121 (coiled-coil domain containing 121)
- LYSMD1 (LysM domain containing 1)
- CRNKL1 (crooked neck pre-mRNA splicing factor 1)
- ZXDA (zinc finger X-linked duplicated A)
- CCDC28A (coiled-coil domain containing 28A)
- NAP1L2 (nucleosome assembly protein 1 like 2)
- ZNF763 (zinc finger protein 763)
- ZNF280D (zinc finger protein 280D)
- IGF1R (insulin like growth factor 1 receptor)
- ZNF772 (zinc finger protein 772)
- ZNF594 (zinc finger protein 594)

Transcription factor: ZNF844 (zinc finger protein 844)
